# GOBP_ONE_CARBON_COMPOUND_TRANSPORT

Organism: Homo sapiens
Source: MSigDB 2026.2.Hs, GO biological process

one-carbon compound transport

Members (23):
- AQP1 (aquaporin 1 (Colton blood group))
- AQP10 (aquaporin 10)
- AQP3 (aquaporin 3 (Gill blood group))
- AQP5 (aquaporin 5)
- AQP6 (aquaporin 6)
- AQP7 (aquaporin 7)
- AQP7B (aquaporin 7B)
- AQP8 (aquaporin 8)
- AQP9 (aquaporin 9)
- HBA1 (hemoglobin subunit alpha 1)
- HBA2 (hemoglobin subunit alpha 2)
- HBB (hemoglobin subunit beta)
- HBD (hemoglobin subunit delta)
- HBE1 (hemoglobin subunit epsilon 1)
- HBG1 (hemoglobin subunit gamma 1)
- HBG2 (hemoglobin subunit gamma 2)
- HBZ (hemoglobin subunit zeta)
- RHAG (Rh associated glycoprotein)
- RHBG (Rh family B glycoprotein)
- RHCG (Rh family C glycoprotein)
- SLC14A1 (solute carrier family 14 member 1 (Kidd blood group))
- SLC14A2 (solute carrier family 14 member 2)
- UPK3A (uroplakin 3A)

Exact source: GO:0019755
